ONECUT1 (one cut homeobox 1)
Homo sapiens, ChEA3 tissue library, lung

Content: genes co-expressed with the factor in samples of this tissue

Co-expressed genes (300):
ANGPTL3, AFP, TTR, CER1, RP11-158N24.1, ZNF285CP, CTB-96E2.2, CH507-236L23.4, POM121L8P, APOC3, USP17L18, RP3-492P14.2, OR52E6, RP4-614C10.3, PRSS58, RP11-983G14.2, CTC-235G5.2, OR4A46P, OR4C9P, RP11-775A1.2, OR11H6, MTND2P11, FAF2P1, FABP1, RP4-555N2.4,
ANKRD26P2, MMP26, BSNDP4, RP11-603B13.1, LL0XNC01-221F2.2, CSHL1, RP11-810K23.6, ACTRT1, VN1R70P, RP11-335L23.2, FAM90A6P, CTD-2564P9.3, OR5L2, AC079776.6, AC007115.3, AC012075.1, AP001425.14, ST13P14, AC063976.1, EEF1DP8, RP11-60C6.3, EXTL2P1, C7orf33, SAPCD2P4, CCNB2P1,
RP13-977E11.1, AC006022.4, CTC-209L16.1, RP11-382F24.1, RP11-983G14.5, OR4C14P, RAB42P1, RP11-810K23.10, IGHEP1, SCGB1D1, RP11-296C13.1, RP11-61D1.3, DUX4L20, DUX4L22, DUX4L23, DUX4L24, MTND4P34, RP11-651J20.1, SPMIP7, RP11-59E19.3, CLDN17, AC073135.2, CRYAA, SETP15, TACC1P1,
RP11-127H13.1, RP11-589F4.2, RP11-1360M22.2, UGT2B26P, AC062016.3, RP11-659P15.2, OR6B2, KRTAP12-2, OR4A43P, CCDC166, MRGPRX4, SPPL2C, KRTAP4-6, OR4A18P, GAST, RP11-449H3.1, OR11H4, MTND5P23, OR9A1P, VN1R96P, RP11-68L18.2, RP11-278L15.3, OR2M5, RP5-996D20.3, OR9L1P,
RIT2, OR10A2, PPY, ITIH2, TUBA3GP, RP11-314A15.2, RAC1P8, RP1-272E8.2, FGF3, MTCYBP29, OR4V1P, PPP1R26P4, OR2M4, RP3-347M6.2, TRIM43CP, ICE2P2, SEPHS1P6, OR11K2P, OR1G1, PVALEF, RP11-521C20.1, MGAT2P2, SSU72L2, FAM47C, CTC-344H19.6,
AHSG, AC018634.9, CEACAM18, TRPC7, PTCD2P2, UBTFL5, ASNSP6, OR51B2, ANHX, PHB1P17, RP11-641C17.4, TGM7, TNP2, RP11-368M16.10, AC111200.7, RPSAP32, BTN1A1, CICP18, MTND5P18, OR52M2P, CENPUP1, ALB, OR7E121P, RP11-638L3.2, UGT2B25P,
SLITRK2, SMLR1, GPRASP3P1, FNDC3CP, RESP18, RP11-216M21.4, LRIT1, IFNWP18, RP11-646J21.7, SLC38A8, AC092646.1, OSBPL9P4, CYP11B2, AC004837.3, CTD-2336H13.1, APOM, OR5M8, RP11-614F17.1, RP11-500M10.1, TUBBP11, RP11-321E2.8, NMNAT1P2, RAET1M, AKR7A2P1, CTAGE14P,
HNRNPCP9, FAM166AP1, RP11-399D15.1, GHC-602D8.2, OR4G1P, CTD-2350C19.5, OR1X5P, RP1-300I2.2, TMCO5A, OR52H1, ZNF648, IGHV3-57, RP11-119H12.3, RP11-307E17.9, MYCLP2, OR4A50P, RP11-56P9.11, FAM47B, RP3-468B3.4, CNN2P8, RP11-282M16.1, TRIM60P19, SPEM2, GCSHP1, NENFP3,
PGAM3P, RP13-359K18.1, SIGLEC28P, RP11-107P7.2, OR8A3P, AF003529.2, OR5B17, RP11-366N18.2, Z84721.4, SNX18P14, RP11-520B13.8, RP11-463J7.1, OR10AG1, CTD-2343P13.1, RP11-820K3.4, AC003682.17, RP11-123G9.1, RP1-37N7.6, NKX6-3, RP11-529P9.1, PMPCAP1, RPS20P32, KCNK4, RP11-386I14.2, MTCYBP15,
RP11-554D14.1, RP11-149F8.3, RP11-769N21.2, PRM1, RALYL, BRD7P5, RP11-670N15.2, CDK2AP2P3, AC092170.1, RP11-216F5.1, RP11-323K10.1, RP11-813N20.2, REXO1L5P, OR5AQ1P, RP11-613G13.1, STIP1P3, OR51A6P, IFNNP, RP11-232D9.2, RP11-172C16.5, RP11-278L15.4, GLRA2, CICP11, OR2Y1, APOOP4,
SNX18P10, EIF4EBP2P3, RP11-5P18.10, CKAP2P1, HM190170.1, FAM90A27P, AC010153.3, AC000362.1, TMEM196, SPATA31D2P, CLDN25, DRD5P2, RP11-545A16.3, MTCO1P8, AC016907.2, RP11-126O22.4, RP11-536C10.20, RP11-707M1.9, TSEN2P1, RP11-54P19.1, OR7E8P, MTND4P9, EXOGP1, OR9G1, OR5M9,
AGGF1P4, OR6C74, AC004062.2, MTHFD2P6, SOD2P1, PDYN, FTH1P27, MTND1P31, RP11-267M23.6, IL22RA2, RP11-161N3.3, RP11-377H23.1, RP11-438N5.4, OR4D7P, AMBP, YRDCP3, RBPJL, IGHV3-42, RP11-56P9.4, ARHGAP42P3, RP11-485C11.1, RNASEH2B, AKR1C4, FAM90A5, FAM90A14
